# MP_INCREASED_SARCOMERE_LENGTH

Organism: Mus musculus
Source: MSigDB 2026.2.Mm, Mammalian Phenotype Ontology

increase in the distance between Z bands in the sarcomere

Members (6):
Kalrn, Actn2, Rangrf, Hspb7, Rbm20, Ttn

Exact source: MP:0014920
